GO term: endothelial tube lumen extension
Species: Mus musculus
Database: Gene Ontology annotations
Description: Any endothelial tube morphogenesis process by which the tube is increased in length.
Identifier: GO:0097498
Parent terms: is a endothelial tube morphogenesis
Aspect: biological process
Evidence codes: ISO sequence orthology

Genes annotated directly (2):
- Stard13 (StAR related lipid transfer domain containing 13): acts upstream of or within, ISO PMID:20208559
- Rhoa (ras homolog family member A): acts upstream of or within, ISO PMID:20208559
